GO term: protein deneddylation
Species: Drosophila melanogaster
Database: Gene Ontology annotations
Description: The removal of a ubiquitin-like protein of the NEDD8 type from a protein.
Identifier: GO:0000338
Parent terms: is a protein modification by small protein removal
Aspect: biological process
Evidence codes: IBA biological aspect of ancestor; IDA direct assay; IEA electronic annotation; IMP mutant phenotype; ISS sequence or structural similarity

Genes annotated directly (10):
- alien (alien): involved in, ISS; IBA
- CSN1a (COP9 signalosome subunit 1a): involved in, ISS; IBA
- CSN1b (COP9 signalosome subunit 1b): involved in, IBA
- CSN3 (COP9 signalosome subunit 3): involved in, ISS
- CSN4 (COP9 signalosome subunit 4): involved in, IMP PMID:12737805
- CSN5 (COP9 signalosome subunit 5): involved in, IMP PMID:12737805
- CSN6 (COP9 signalosome subunit 6): involved in, IEA; ISS
- CSN7 (COP9 signalosome subunit 7): involved in, ISS; IBA
- CSN8 (COP9 signalosome subunit 8): involved in, IMP PMID:18298797; IEA
- Den1 (Deneddylase 1): involved in, IDA PMID:18782863; IDA PMID:21145488; IBA
